Chronic kidney disease stage 5
Homo sapiens, DisGeNET, all sources

UMLS: C2316810
Class: Disease or Syndrome

Score 0.3 or more (7):
- DNAJB11 (DnaJ heat shock protein family (Hsp40) member B11)
- ACE (angiotensin I converting enzyme)
- NOS3 (nitric oxide synthase 3)
- PTH (parathyroid hormone)
- TGFB1 (transforming growth factor beta 1)
- KL (klotho)
- ADIPOQ (adiponectin, C1Q and collagen domain containing)

Score 0.1 to 0.3 (138):
- CCL2 (C-C motif chemokine ligand 2)
- IL1B (interleukin 1 beta)
- CCR5 (C-C motif chemokine receptor 5)
- HAMP (hepcidin antimicrobial peptide)
- CYBA (cytochrome b-245 alpha chain)
- EDN1 (endothelin 1)
- NOS1 (nitric oxide synthase 1)
- ADIPOR1 (adiponectin receptor 1)
- LCAT (lecithin-cholesterol acyltransferase)
- CCL5 (C-C motif chemokine ligand 5)
- BCL2 (BCL2 apoptosis regulator)
- BGLAP (bone gamma-carboxyglutamate protein)
- CYBB (cytochrome b-245 beta chain)
- NR3C1 (nuclear receptor subfamily 3 group C member 1)
- ICAM1 (intercellular adhesion molecule 1)
- SERPINE1 (serpin family E member 1)
- ABCB1 (ATP binding cassette subfamily B member 1)
- PLAU (plasminogen activator, urokinase)
- ADIPOR2 (adiponectin receptor 2)
- NAT2 (N-acetyltransferase 2)
- ACAT1 (acetyl-CoA acetyltransferase 1)
- ARG2 (arginase 2)
- BNIP3 (BCL2 interacting protein 3)
- C6 (complement C6)
- CAT (catalase)
- ABCC2 (ATP binding cassette subfamily C member 2)
- CYP1A1 (cytochrome P450 family 1 subfamily A member 1)
- DDC (dopa decarboxylase)
- DRD1 (dopamine receptor D1)
- EPOR (erythropoietin receptor)
- F2 (coagulation factor II, thrombin)
- MTOR (mechanistic target of rapamycin kinase)
- HMGCR (3-hydroxy-3-methylglutaryl-CoA reductase)
- IRS1 (insulin receptor substrate 1)
- LIPC (lipase C, hepatic type)
- LPL (lipoprotein lipase)
- LRP2 (LDL receptor related protein 2)
- OLR1 (oxidized low density lipoprotein receptor 1)
- PGF (placental growth factor)
- PKD1 (polycystin 1, transient receptor potential channel interacting)
- PKD2 (polycystin 2, transient receptor potential cation channel)
- PTGER4 (prostaglandin E receptor 4)
- RELA (RELA proto-oncogene, NF-kB subunit)
- SLC34A1 (solute carrier family 34 member 1)
- SLC22A2 (solute carrier family 22 member 2)
- SREBF2 (sterol regulatory element binding transcription factor 2)
- UMOD (uromodulin)
- NPHS2 (NPHS2 stomatin family member, podocin)
- SOAT2 (sterol O-acyltransferase 2)
- APOL1 (apolipoprotein L1)
- BECN1 (beclin 1)
- ABCC3 (ATP binding cassette subfamily C member 3)
- KEAP1 (kelch like ECH associated protein 1)
- POSTN (periostin)
- LPIN1 (lipin 1)
- GTPBP4 (GTP binding protein 4)
- IL20 (interleukin 20)
- COL4A3 (collagen type IV alpha 3 chain)
- COL4A4 (collagen type IV alpha 4 chain)
- COL4A5 (collagen type IV alpha 5 chain)
- MUC1 (mucin 1, cell surface associated)
- NPHP1 (nephrocystin 1)
- AGXT (alanine--glyoxylate aminotransferase)
- FN1 (fibronectin 1)
- PAX2 (paired box 2)
- HNF1B (HNF1 homeobox B)
- TRPC6 (transient receptor potential cation channel subfamily C member 6)
- WT1 (WT1 transcription factor)
- SDCCAG8 (SHH signaling and ciliogenesis regulator SDCCAG8)
- NPHP3 (nephrocystin 3)
- INVS (inversin)
- CFHR5 (complement factor H related 5)
- APRT (adenine phosphoribosyltransferase)
- CD151 (CD151 molecule (Raph blood group))
- GSN (gelsolin)
- SLC7A7 (solute carrier family 7 member 7)
- PLCE1 (phospholipase C epsilon 1)
- DCDC2 (doublecortin domain containing 2)
- TTC21B (tetratricopeptide repeat domain 21B)
- COQ8B (coenzyme Q8B)
- NEK8 (NIMA related kinase 8)
- AGT (angiotensinogen)
- AGTR1 (angiotensin II receptor type 1)
- ALB (albumin)
- CTNS (cystinosin, lysosomal cystine transporter)
- EPO (erythropoietin)
- GATA3 (GATA binding protein 3)
- CFH (complement factor H)
- IL6 (interleukin 6)
- LAMB2 (laminin subunit beta 2)
- MPO (myeloperoxidase)
- MTHFR (methylenetetrahydrofolate reductase)
- MMUT (methylmalonyl-CoA mutase)
- MYH9 (myosin heavy chain 9)
- RAD51C (RAD51 paralog C)
- REN (renin)
- TNF (tumor necrosis factor)
- VDR (vitamin D receptor)
- VEGFA (vascular endothelial growth factor A)
- TRIM25 (tripartite motif containing 25)
- ALMS1 (ALMS1 centrosome and basal body associated protein)
- FGF23 (fibroblast growth factor 23)
- DGKE (diacylglycerol kinase epsilon)
- SGPL1 (sphingosine-1-phosphate lyase 1)
- IQCB1 (IQ motif containing B1)
- NUP93 (nucleoporin 93)
- IFT140 (intraflagellar transport 140)
- RAPGEF5 (Rap guanine nucleotide exchange factor 5)
- CEP164 (centrosomal protein 164)
- FAN1 (FANCD2 and FANCI associated nuclease 1)
- MAPKBP1 (mitogen-activated protein kinase binding protein 1)
- NUP205 (nucleoporin 205)
- DIANPH
- DSTYK (dual serine/threonine and tyrosine protein kinase)
- IFT54 (intraflagellar transport 54)
- CEP83 (centrosomal protein 83)
- ANLN (anillin, actin binding protein)
- LZTFL1 (leucine zipper transcription factor like 1)
- BNC2 (basonuclin zinc finger protein 2)
- AHI1 (Abelson helper integration site 1)
- TBC1D8B (TBC1 domain family member 8B)
- OSGEP (O-sialoglycoprotein endopeptidase)
- NUP133 (nucleoporin 133)
- TMEM126B (transmembrane protein 126B)
- NUP107 (nucleoporin 107)
- WDR19 (WD repeat domain 19)
- IGAN1 (IgA nephropathy)
- XPNPEP3 (X-prolyl aminopeptidase 3)
- NOD2 (nucleotide binding oligomerization domain containing 2)
- TMEM231 (transmembrane protein 231)
- NUP85 (nucleoporin 85)
- CEP290 (centrosomal protein 290)
- GLIS2 (GLIS family zinc finger 2)
- LRSAM1 (leucine rich repeat and sterile alpha motif containing 1)
- TMEM67 (transmembrane protein 67)
- TP53RK (TP53 regulating kinase)
- DZIP1L (DAZ interacting zinc finger protein 1 like)
- NPHP4 (nephrocystin 4)

Score below 0.1, mostly text-mined (521):
CST3, CRP, GLA, IL10, ESR1, IL1A, IL1RN, IL4, LPA, B2M, HLA-DRB1, MMP9, ACTN4, APOE, GCG, GLP1R, GSTM1, GSTT1, IFNG, LCN2, PPARG, ERAL1, AGER, AHSG, DPP4,
EGFR, HLA-A, IGF1, KLK1, CD46, NPHS1, ENPP1, PTHLH, SELE, SLC5A2, FGF21, HAVCR1, SOST, EHMT1, CNDP1, RBM45, SLCO6A1, GSTK1, ABO, ADD1, AVP, CASR, CX3CR1, FCGR3A, GSTP1,
CXCL8, IL18, KNG1, MMP2, NFE2L2, NOS2, PRTN3, PVT1, SLC12A3, SOD2, SPP1, CABIN1, CD2AP, MCTP2, INF2, NLRP3, COPD, OR10A4, MIR499A, ZGLP1, ADM, APOA1, APOB, KLK3, BDKRB2,
BMP7, CAPG, CD14, CD28, CD40, CHGA, COX8A, CCN2, CYP2B6, CYP2D6, CYP3A4, DECR1, EFNB2, ETF1, F3, FCGR3B, GABPA, GIP, GNB3, GPT, GPX1, GSTM2, GUCA2A, HGF, HLA-B,
HLA-G, HP, IFNA1, IFNA13, IL2RA, CXCR2, IL17A, ISG20, KIR3DL1, KLKB1, AFF3, LDLR, LGALS3, MBL2, MEN1, MGP, NPY, PAPPA, PON1, PTGS2, S100A10, CXCL12, SELP, SLC3A1, SLC9A3,
TTR, UCP2, VWF, XRCC1, CUBN, HBHR, MTRF1, KLK4, ADAMTS13, SMUG1, SLC17A5, FOXP3, EXOSC3, WNT4, RETN, RGMA, PDXP, CXCL16, APOL3, NT5C1A, BTBD9, PCSK9, FRMD3, MIR122, MIR146A,
HNP1, CCR2, KTWS, ACACA, ACHE, ACP5, ACTB, PARP1, ADRB2, AFP, JAG1, ALDH2, ALK, ALOX5, AMBP, ANGPT2, APC, APEX1, AQP2, ARSA, STS, ASS1, ATP12A, ATP4A, ATR,
BDKRB1, BMP4, BRCA2, C3, CAV1, CD19, CD27, CD80, TNFRSF8, CD36, ENTPD1, CD59, CD68, CDH13, CHI3L1, ERCC8, CLCN5, CLCNKB, CLU, CLTC, CCR1, CCR3, CCR4, CCR6, COL1A1,
COL4A1, COL4A2, COL11A2, CPD, CPOX, CPT1A, CPT2, CR1, CRH, CSF2, CSH1, CSH2, CTLA4, CTNNB1, CYP2C19, CYP3A5, CYP11B2, CYP24A1, DBP, DMD, DNASE1, ATN1, ECE1, EDN3, EDNRA,
ELANE, EPHB2, ERBB4, F5, FABP4, FANCD2, FBN2, FCAR, FCN1, FGB, FGF2, FGF13, FLOT2, FLT1, GAD1, GALNT3, GCKR, GEM, GH1, CBLIF, GNAO1, GNG7, GOT2, GRN, GRP,
GSTA1, GUCA2B, GYPA, HDAC1, HDAC2, HFE, CFHR1, HIF1A, HLA-DQA1, HLA-DQB1, HLA-DQB2, HMOX1, HNF4A, HSD11B1, HSD11B2, HSPA9, ID2, IGFBP1, IGFBP3, IGHA1, IL2, IL4R, INS, INSRR, ITGA2B,
KCNJ1, KCNMA1, KIR2DS1, KIR3DL2, KIR3DS1, KTN1, LBP, LEP, LHCGR, LIG4, LIMK2, LMNA, LMX1B, LTB, EPCAM, SMCP, DNAJB9, MECP2, MEIS1, MEST, MET, MFAP1, NR3C2, MMP1, CD200,
MTM1, MTR, MUTYH, NFKB1, OGG1, P2RX7, CNTN3, PC, PF4, SERPINA1, PLA2G1B, PLA2G2A, PLCL1, PLP1, POMC, POR, PPARA, PRKAA1, PRKAA2, PRKAB1, PRKCB, PRKD1, MAPK1, MAP2K5, PROS1,
PSEN1, PSMA6, PTGDS, PTH1R, PTPRF, PTX3, RAC1, MOK, RARRES2, RBBP4, RBP4, RNASE2, RNASE3, RREB1, RTN1, S100A4, SCT, CCL14, SELL, SGK1, SHBG, SLC4A1, SLC6A3, SLC9A1, SLC9A5,
SMARCA2, SMARCA4, SMARCB1, STAT1, STAT4, STAT6, TAP2, TCF7L2, TCF21, TEAD1, TFPI, TGFA, TGFB2, TIMP1, TIMP2, TIMP3, TLR2, TLR3, TLR4, TNFRSF1A, TNFRSF1B, TNNI3, TPD52, TRAF6, HSP90B2P,
SCGB1A1, UGT1A, UROD, VHL, VIL1, BEST1, TRPV1, WIPF1, WNT7B, YWHAZ, BSND, ST8SIA4, TFPI2, WT3, PLA2G10, DHX16, RFXANK, SCEL, SOCS2, SELENBP1, PCSK7, MSC, PTER, PPIG, COX5A,
GRHPR, PTGES, RBM39, HDAC9, BMS1, SFI1, ELMO1, MAMLD1, OPTN, CEBPZ, ATP6AP2, ZMPSTE24, TNIP1, SLC9A6, SLCO1B1, CLDN16, HPSE, CFHR3, C1QL1, MMP24, UTS2, NUP42, WDHD1, CHP1, SLCO2B1,
KLRK1, TBC1D9, TMEM245, IL17RA, PRDX5, POU2F3, MGAT4C, FOXD3, B3GAT1, TINAG, HPGDS, KLF15, HILPDA, NXPH1, SMARCAL1, TRPV2, SIRT6, ARID4B, TLR9, VUR, CCHCR1, MIR4453HG, EPB41L4B, MOCOS, RCBTB1,
PPP6R3, RNLS, CHDH, MFN1, WDR11, ATF7IP, ZC4H2, CHPT1, ZMIZ1, KIDINS220, ZNF410, ACE2, ABCG8, P2RY12, IL25, GRAMD2B, VKORC1, CORO7, SEMA6D, PPP1R2C, SLC19A3, APOL4, ESPN, SARNP, KNSTRN,
HOGA1, DBA2, MTFMT, NRG4, PTPRVP, CLDN19, SIK1, PLB1, ERFE, CREBRF, RHOV, RLS1, PRSS54, SPESP1, FNDC5, CASC2, SLC24A5, BTBD8, SLC9C1, LINC00667, GOLGA6A, ENHO, MALAT1, SKOR1, MIRLET7B,
MIRLET7C, MIR142, MIR149, MIR192, MIR196A2, MIR19B1, MIR21, MIR214, MIR29A, MIR29B1, MIR29B2, MDD1, MIR302B, PLF, MIR885, KIR2DS2, CD24, LINC00963, MICA, KLRC4-KLRK1, MIR499B
